Organism: Homo sapiens
Source: Harmonizome dataset GeneRIF Biological Term Annotations
Set type: biological term
Association: gene-biological term associations from literature-supported statements describing functions of genes
Measurement: association by literature curation

Genes (520):
ABCB1, ABCC2, ACHE, ACKR3, ACTN4, ADCY1, ADCY3, ADCY8, ADIPOQ, ADIPOR1, ADIPOR2, ADORA2A, ADRB1, ADRB3, AGER, AGO4, AGPAT2, AGTR1, AKAP3, AKR1B10, AKR1C2, AKR1C3, AKT1, ANGPT1, ANXA1,
APC, APEX1, APOC3, APOL1, APP, AR, ARHGAP21, ARHGEF11, ASCL1, ATM, ATP2B4, AURKA, AZGP1, AZIN2, B3GNT2, B3GNT8, BAG1, BAX, BCL11B, BCL2, BCL2L1, BDKRB2, BDNF, BGLAP, BHLHE40,
BIRC5, BMP7, BRAF, BRCA1, BSG, BTC, CACNA1F, CACNA1G, CALB2, CAND2, CASP3, CASP8, CASR, CAV1, CCL2, CCL5, CCN2, CCN5, CCNA2, CCNB3, CCND1, CCR3, CCR7, CD14, CD24,
CD27, CD274, CD4, CD40, CD40LG, CD44, CD86, CDC25B, CDH1, CDH13, CDK9, CDKN1A, CDKN1B, CDKN2A, CDKN3, CDX2, CEBPB, CFTR, CGA, CHEK2, CHRNA3, CIP2A, CLCA1, CLDN4, CLIP1,
CMTM5, CNBP, CNTNAP2, COL18A1, COL7A1, COX5B, CREBZF, CRIPTO, CRP, CRTC2, CSF1, CSF2, CTHRC1, CTNNA1, CTNNB1, CTSB, CTSD, CX3CL1, CXCL10, CXCL12, CXCL8, CXCR3, CXCR4, CYP24A1, CYP27B1,
CYP2E1, CYP2J2, CYP3A4, CYP46A1, DAG1, DAPK1, DEPTOR, DICER1, DKK1, DKK3, DLK1, DLL4, DNMT3A, DPYD, DRD2, DRD3, DSG1, DSG2, DSG4, DUOX1, DUSP6, E2F4, EDA2R, EDN1, EFNB2,
EGFR, ELAVL1, EOMES, EPAS1, EPCAM, EPHA1, EPO, ERBB2, ERBB3, ERBB4, ERCC1, ESR1, ESR2, EWSR1, EZH2, EZR, FA2H, FAS, FASLG, FBXW7, FGF2, FGFR1, FGFR4, FHIT, FLT1,
FN1, FOXE1, FOXL2, FOXM1, FOXP3, FPR1, FPR3, FURIN, FUT4, FXYD3, FZD9, GALNT3, GAS1, GAST, GATA3, GATA6, GJA1, GJB2, GLI1, GLI3, GNL3, GPBAR1, GPC1, GPX4, GRIA2,
GRIN2C, GSK3B, GZMB, H2AX, HCRTR1, HDAC4, HIF1A, HK2, HLA-C, HMGA1, HMGB1, HNF4A, HOXA10, HOXA5, HOXC8, HOXD10, HRAS, HSD17B1, HSD17B2, HSP90AA1, HSP90B1, HSPA1A, HSPA1B, HSPA2, HSPA4,
HSPA5, HSPA6, HSPA7, HSPA8, HSPD1, HSPG2, HTT, ICOS, ID1, ID2, IDO1, IFI16, IGF1, IGF1R, IGF2BP3, IGFBP3, IL10, IL11, IL15, IL18, IL1B, IL21, IL32, IL33, IL5,
IL6, IL7R, ING1, IRS1, IRS2, ITGA2, ITGA3, ITGA5, ITGAV, ITGB1, ITGB3, KCNA3, KCNMA1, KCNN1, KCNN2, KCNN3, KDM1A, KDM4A, KDM5A, KDR, KHSRP, KIT, KLRB1, KLRG1, KRT19,
KRT20, KRT5, LCT, LDOC1, LEPR, LGALS1, LGALS3, LIMS1, LLGL1, LLGL2, LOC645468, LY6D, MAD1L1, MAGEA1, MAPK1, MAPK14, MAPK3, MAPK8, MAPT, MC1R, MDM2, MEPE, MET, MICA, MICB,
MIF, MIR1290, MIR132, MIR145, MIR146A, MIR146B, MIR148A, MIR200A, MIR20B, MIR221, MIR222, MITF, MKI67, MLH1, MMP16, MMP2, MMP9, MSH2, MTHFR, MTOR, MUC1, MUC2, MUC3A, MUC4, MUC5B,
MVP, MYC, NANOG, NAPSA, NCAM1, NCF2, NDRG1, NEUROD1, NEUROG3, NFATC3, NFKB1, NGFR, NKX2-1, NKX2-5, NME1, NOS2, NOS3, NOTCH4, NOX4, NPHS1, NPRL2, NR3C2, NR4A2, NR5A1, NR5A2,
NRG1, NRP1, NTRK2, NUTM1, OPN1LW, P2RX7, PATZ1, PAX2, PAX3, PAX5, PAX8, PDE1B, PDE5A, PDGFB, PDGFRA, PDX1, PGR, PHOX2A, PIK3CG, PIK3R1, PITX2, PLAC1, PLAUR, PLIN1, POU5F1,
PPARG, PPARGC1A, PRF1, PRKAR1A, PRKAR2B, PRKCD, PRKCH, PRKCZ, PRKDC, PRLR, PRNP, PROK1, PROM1, PSCA, PSMG2, PTAFR, PTBP1, PTCH1, PTEN, PTGER2, PTGER4, PTGS1, PTGS2, PTH, PTHLH,
PTPN1, PTPN13, PTTG1, PTTG1IP, RASSF1, RBL2, RECK, RELA, RHEB, RRM2, RUNX1, S100A4, S100A7, S100A9, SCGB2A1, SCN5A, SCN9A, SDC1, SEMA3B, SERPINE1, SFTPC, SHH, SI, SIRT1, SIX1,
SLC15A2, SLC1A2, SLC1A3, SLC22A5, SLC23A1, SLC26A3, SLC26A5, SLC2A4, SLC30A1, SLC39A1, SLC3A2, SLC5A5, SLC6A4, SLC7A5, SMAD4, SMAD7, SMARCA2, SMN1, SMO, SNAP25, SNCA, SNTG1, SOAT2, SOD2, SOX2,
SOX9, SPATA12, SPINT2, SPP1, SRPX, SST, SSTR5, ST14, ST3GAL5, STAT3, STEAP4, STK11, STMN1, STX2, SULT1A1, TACR1, TARDBP, TCF3, TCL1A, TDO2, TERT, TET1, TFAP2A, TFPI2, TG,
TGFA, TGFB1, TGFBR1, TGIF1, TGM3, THBS1, THY1, TLR2, TLR3, TLR9, TMPRSS11B, TNF, TNFRSF17, TNFRSF1A, TNFRSF1B, TNFSF10, TNFSF9, TP53, TP63, TP73, TPD52, TPH2, TPO, TREM1, TREM2,
TSHR, TUBB3, TXNIP, TYMS, TYROBP, UBE2V2, UCP1, UGT1A1, UHRF2, UNC13D, VDR, VEGFA, VEGFD, WASF2, WNT5A, WNT8B, XRCC1, XRCC3, YBX1, ZBTB33

Set: differentiated
A property of a cell which is no longer pluripotent (Experimental Factor Ontology, EFO_0002954)
